PMC6055003 F1
Homo sapiens, Enrichr library PFOCR Pathways 2023

Study: PMC6055003
Set type: genes read from a pathway figure of a published paper
Resource: https://pfocr.wikipathways.org/

Genes (9):
DLL1, DLL3, DLL4, HIF1A, NOTCH1, NOTCH2, NOTCH3, NOTCH4, RBPJ
